Organism: Homo sapiens
Source: Probes & Drugs

Targets (4):
- F13A1 (coagulation factor XIII A chain): covalent; biochemical pActivity 5.68
- TGM1 (transglutaminase 1): biochemical pActivity 4.85
- TGM2 (transglutaminase 2): covalent; biochemical pActivity 6.52
- TGM3 (transglutaminase 3): covalent

Compound: PD139576
